Structure: PQR
Species: Caenorhabditis elegans
Database: WormBase anatomy annotations
Description: Neuron class of one sensory neuron, basal body, not part of a sensillum, projects into preanal gangion.
Identifier: WBbt:0004096
Parent terms: is a lumbar left ganglion neuron; is a lumbar right ganglion neuron; is a ciliated neuron; is a oxygen sensory neuron
Child terms with annotated genes: QL.ap nucleus (2)

Genes expressed here (86):
- ace-3 (Carboxylic ester hydrolase): WBPaper00006040
- ahr-1 (Aryl hydrocarbon receptor protein 1): WBPaper00013450 | enriched, WBPaper00065841
- ani-1 (Anillin-like protein 1): WBPaper00046615
- arcp-1 (ANK_REP_REGION domain-containing protein): WBPaper00058877 | enriched, WBPaper00061651; WBPaper00065841
- arl-13 (ADP-ribosylation factor-like protein 13B): WBPaper00024444 | enriched, WBPaper00065841
- arrd-4 (Arrestin C-terminal-like domain-containing protein): WBPaper00060815
- catp-8 (putative manganese-transporting ATPase catp-8): WBPaper00062068
- cdh-12 (Cadherin domain-containing protein): enriched, WBPaper00061340; WBPaper00065841
- ceh-13 (Homeobox protein ceh-13): WBPaper00005911
- che-2 (WD_REPEATS_REGION domain-containing protein): WBPaper00003761 | enriched, WBPaper00065841
- che-3 (Cytoplasmic dynein 2 heavy chain 1): WBPaper00004136 | enriched, WBPaper00065841
- cor-1 (Coronin-like protein cor-1): WBPaper00042520
- cst-1 (Serine/threonine-protein kinase cst-1 37kDa subunit): WBPaper00050583
- cst-2 (Serine/threonine-protein kinase cst-1): WBPaper00050583
- daf-25 (Dauer abnormal formation protein 25): WBPaper00037836
- daf-28 (uncharacterized protein): WBPaper00005807
- del-4 (Amiloride-sensitive sodium channel): WBPaper00053550
- dkf-2 (Serine/threonine-protein kinase dkf-2): WBPaper00035080
- dop-4 (Dopamine receptor 4): WBPaper00026646
- dyf-11 (TRAF3-interacting protein 1): WBPaper00031483 | enriched, WBPaper00065841
- dyf-2 (WD repeat-containing protein dyf-2): WBPaper00028470 | enriched, WBPaper00065841
- dyf-7 (Protein dyf-7): enriched, WBPaper00061340; WBPaper00065841
- eat-4 (Major facilitator superfamily (MFS) profile domain-containing protein;putative vesicular glutamate transporter eat-4): WBPaper00044482; WBPaper00060815
- egl-1 (Programmed cell death activator egl-1): uncertain, WBPaper00057346
- egl-13 (HMG box domain-containing protein;Transcription factor egl-13): WBPaper00042395; WBPaper00044057 | enriched, WBPaper00061651; WBPaper00065841
- egl-2 (Potassium voltage-gated channel protein eag): WBPaper00003771
- egl-4 (cGMP-dependent protein kinase;cGMP-dependent protein kinase egl-4): WBPaper00004562
- eol-1 (Decapping nuclease): WBPaper00045830
- eppl-1 (Ethanolamine-phosphate phospho-lyase homolog 1): WBPaper00053550
- exc-7 (RRM domain-containing protein): WBPaper00058767
- flp-10 (FMRF-Like Peptide): WBPaper00024197
- flp-19 (WANQVRF-amide): WBPaper00060815 | enriched, WBPaper00065841
- flp-3 (TPLGTMRF-amide): WBPaper00024197; WBPaper00060815 | enriched, WBPaper00061651; WBPaper00065841
- gcy-25 (Receptor-type guanylate cyclase gcy-25): WBPaper00027174; WBPaper00060815 | enriched, WBPaper00065841
- gcy-32 (Soluble guanylate cyclase gcy-32): WBPaper00002839 | enriched, WBPaper00061651; WBPaper00065841
- gcy-33 (Soluble guanylate cyclase gcy-33;guanylate cyclase): WBPaper00033008 | enriched, WBPaper00061651; WBPaper00065841
- gcy-34 (Soluble guanylate cyclase gcy-34): WBPaper00024211 | enriched, WBPaper00061651; WBPaper00065841
- gcy-35 (Guanylate cyclase domain-containing protein;Soluble guanylate cyclase gcy-35): WBPaper00024211; WBPaper00024217; WBPaper00060815 | enriched, WBPaper00061651; WBPaper00065841
- gcy-36 (Soluble guanylate cyclase gcy-36): WBPaper00024211; WBPaper00024217; WBPaper00060815 | enriched, WBPaper00061651; WBPaper00065841
- gcy-37 (Soluble guanylate cyclase gcy-37): WBPaper00024211 | enriched, WBPaper00061651; WBPaper00065841
- glb-5 (Globin domain-containing protein): WBPaper00032998
- glr-1 (Glutamate receptor 1): WBPaper00060815
- glr-8 (Ionotropic glutamate receptor L-glutamate and glycine-binding domain-containing protein): uncertain, WBPaper00060815
- gpa-8 (Guanine nucleotide-binding protein alpha-8 subunit): WBPaper00003465
- grdn-1 (Girdin homolog): WBPaper00060888
- hlh-29 (BHLH domain-containing protein): WBPaper00029063
- jbts-14 (Transmembrane protein 237 homolog): enriched, WBPaper00061340; WBPaper00065841
- kvs-2 (BTB domain-containing protein): enriched, WBPaper00061340; WBPaper00061651; WBPaper00065841
- lad-2 (Ig-like domain-containing protein;Neuroglian): WBPaper00060815
- lin-14 (Protein lin-14): WBPaper00041184
- lin-17 (Frizzled-4): WBPaper00040245 | enriched, WBPaper00061340
- lin-32 (Protein lin-32): WBPaper00044937 | enriched, WBPaper00061340
- lin-4 (ncRNA): WBPaper00041184
- lin-41 (Protein lin-41): WBPaper00061922
- mab-21 (Protein male abnormal 21): WBPaper00004801 | enriched, WBPaper00061651; WBPaper00065841
- mab-5 (Homeobox protein mab-5): WBPaper00060123; WBPaper00062521 | enriched, WBPaper00065841
- mab-7 (Protein male abnormal 7): WBPaper00031131
- malt-1 (Mucosa-associated lymphoid tissue lymphoma translocation protein 1): WBPaper00059609
- mapk-15 (Mitogen-activated protein kinase 15): WBPaper00051560; WBPaper00053550 | enriched, WBPaper00061651; WBPaper00065841
- mnm-2 (Zinc finger protein mnm-2): WBPaper00031067 | enriched, WBPaper00065841
- ncx-5 (Sodium/calcium exchanger membrane region domain-containing protein): WBPaper00043925 | enriched, WBPaper00065841
- nekl-1 (non-specific serine/threonine protein kinase): WBPaper00049300
- nekl-4 (Serine/threonine-protein kinase D1044.8): WBPaper00060497 | enriched, WBPaper00065841
- nlp-3 (Neuropeptide-Like Protein): WBPaper00056096
- nphp-2 (ANK_REP_REGION domain-containing protein): WBPaper00040842 | enriched, WBPaper00065841
- npr-1 (Neuropeptide receptor npr-1): WBPaper00005512 | enriched, WBPaper00065841
- npr-17 (putative G-protein coupled receptor C06G4.5): WBPaper00036369
- npr-4 (G-protein coupled receptors family 1 profile domain-containing protein): WBPaper00033064
- ntr-1 (G-protein coupled receptors family 1 profile domain-containing protein;Nematocin receptor 1): uncertain, WBPaper00041683
- ntr-2 (Nematocin receptor 2): uncertain, WBPaper00041683
- osm-6 (Intraflagellar transport protein 52 C-terminal domain-containing protein): WBPaper00002980; WBPaper00055317 | enriched, WBPaper00065841
- pdf-1 (Pigment dispersing factor homolog pdf-1): WBPaper00035124
- pdf-2 (Pigment dispersing factor homolog pdf-2): WBPaper00035124
- pdfr-1 (Calcitonin receptor-like protein 1): WBPaper00041718
- pdl-1 (Phosphodiesterase delta-like protein): WBPaper00046158 | enriched, WBPaper00061651
- pitp-1 (DDHD domain-containing protein): WBPaper00060806
- rabs-5 (FYVE-type domain-containing protein): WBPaper00053872
- sng-1 (Synaptogyrin homolog 1): WBPaper00039786
- soem-1 (Protein soem-1): WBPaper00050367
- srg-25 (Serpentine receptor class gamma): WBPaper00053510 | enriched, WBPaper00065841
- tax-2 (Cyclic nucleotide-binding domain-containing protein): WBPaper00002584; WBPaper00060815
- tba-9 (Tubulin alpha chain): WBPaper00036195
- tbb-4 (Tubulin beta-4 chain): WBPaper00036195 | enriched, WBPaper00061340; WBPaper00065841
- tmc-1 (Transmembrane channel-like protein 1): WBPaper00041946
- toe-2 (Target of ERK kinase mpk-1): WBPaper00045422 | enriched, WBPaper00061340
- unc-86 (Transcription factor unc-86): WBPaper00001357; WBPaper00060123; WBPaper00060815 | enriched, WBPaper00061340; WBPaper00061651; WBPaper00065841

Genes expressed here: WBPaper00053510 (5):
sra-23 sra-28 srg-14 srh-11 sri-12

Genes expressed here: WBPaper00060123 (19):
- ceh-100 (Homeobox domain-containing protein)
- ceh-20 (Homeobox protein ceh-20)
- ceh-21 (Homeobox protein ceh-21)
- ceh-30 (Homeobox protein ceh-30)
- ceh-38 (Homeobox protein ceh-38;One cut domain family member)
- ceh-39 (Homeobox protein ceh-39)
- ceh-41 (Homeobox domain-containing protein)
- ceh-44 (Homeobox protein cut-like ceh-44)
- ceh-48 (One cut domain family member)
- ceh-58 (Homeobox domain-containing protein)
- ceh-74 (Homeobox domain-containing protein)
- ceh-82 (Homeobox domain-containing protein)
- ceh-88 (Homeobox domain-containing protein)
- ceh-89 (Homeodomain-only protein)
- ceh-9 (Homeobox protein ceh-9)
- lim-7 (LIM/homeobox protein lim-7)
- nsy-7 (Transcription factor nsy-7)
- unc-62 (Homeobox protein unc-62)
- zfh-2 (Zinc Finger and Homeobox;Zinc finger homeobox protein 4;Zinc finger protein)

Genes expressed here: enriched, WBPaper00061340 (290):
agr-1, AH9.3, air-1, air-2, apr-1, aqp-6, arrd-1, asp-4, aspm-1, ast-1, atz-1, bath-38, bmk-1, brd-1, bub-1, bub-3, C02B10.3, C03D6.9, C04A11.2, C05G5.5, C06E1.1, C06E7.4, C08F1.10, C08F1.6, C09G4.4,
C16B8.4, C24H12.1, C24H12.2, C27A7.5, C36B1.14, C39B5.2, C39E9.12, C40A11.4, C43D7.8, C46C11.4, C50F4.6, capg-2, cav-1, ccb-2, cdc-25.2, cdk-1, cdk-4, cdl-1, cdt-1, cec-5, cec-8, ced-11, ced-4, ced-8, ceh-31,
ceh-32, ceh-43, ceh-8, ces-2, chaf-1, cht-1, citk-1, citk-2, cks-1, clc-31, clec-113, clec-266, coel-1, col-111, cpf-1, crim-1, csc-1, ctf-18, ctf-8, cutl-20, cutl-29, cya-1, cyb-1, cyb-3, cyd-1,
cye-1, dex-1, div-1, duxl-1, E01G4.5, E02C12.11, ect-2, elof-1, enee-1, epg-8, erh-2, F19B10.1, F19G12.1, F19G12.3, F21D9.11, F22E5.20, F26F4.8, F33H2.3, F40G9.6, F44F1.6, F45E4.6, F48E3.6, F49B2.9, F53H1.4, F54D5.5,
F54E7.9, F58F9.1, fbxb-10, fbxb-100, fbxb-102, fbxb-105, fbxb-111, fbxb-18, fbxb-37, fbxb-41, fbxb-42, fbxb-43, fbxb-44, fbxb-45, fbxb-54, fbxb-65, fbxb-66, fbxb-70, fbxb-8, fbxc-18, fbxc-19, fbxl-2, frm-2, frm-4, fzy-1,
gcna-1, gfi-3, gmn-1, gogo-1, ham-1, hcp-1, hcp-2, hcp-3, hcp-4, hcp-6, her-1, hil-2, hil-3, him-10, his-24, hlh-3, hmg-1.1, hmg-1.2, hmg-6, hrpa-1, hst-2, htz-1, ify-1, igcm-3, igcm-4,
ins-2, ins-3, K02B12.2, K03H1.7, kbp-1, kbp-2, kle-2, klp-19, knl-2, knl-3, lelo-3, lem-3, let-418, let-504, lin-35, lin-53, lipl-7, lron-11, M01B12.4, M01D1.12, M03B6.4, M110.9, mab-20, mcm-4, mcm-7,
mdss-1, mel-28, mes-4, mis-12, mix-1, mom-5, mzt-1, ncam-1, ndc-80, nop-1, npp-16, nssp-59, nssp-75, orc-1, orc-3, pcn-1, pif-1, plk-1, pola-1, pold-2, pri-1, pri-2, psf-3, pup-2, R04A9.7,
rab-10, rabr-1, ral-1, rba-1, rfc-3, rfc-4, rif-1.1, rig-5, riok-1, rnr-1, rsa-1, rsa-2, sap-49, sas-5, sas-7, scc-1, sdz-10, sdz-14, sdz-4, sdz-9, sem-5, set-1, sgo-1, shc-2, ska-3,
skpt-1, skr-19, skr-21, sld-5, smc-3, smc-4, smrn-1, smu-2, snr-3, sox-2, spd-2, spdl-1, sptf-1, sto-1, sws-1, swsn-4, swsn-9, T04D1.2, T04H1.5, T05H4.11, T14F9.2, T16A1.10, T23C6.4, T25E12.6, T27A1.2,
tag-342, tba-6, thk-1, tofu-6, top-2, tost-1, tpxl-1, ttc-5, ugt-50, unc-39, unc-61, unc-84, ung-1, vab-3, W04A8.1, wapl-1, wee-1.3, Y17D7C.6, Y17G9B.2, Y23H5A.2, Y27F2A.8, Y37E3.30, Y41D4A.3, Y45G5AM.7, Y46G5A.8,
Y47D3A.1, Y47G6A.31, Y51H4A.1, Y51H7C.15, Y64G10A.7, Y69A2AR.28, Y71F9AL.6, Y71F9AL.7, Y75B8A.18, Y94H6A.3, zen-4, ZK1248.19, ZK930.6, ztf-11, zyg-1

Genes expressed here: enriched, WBPaper00061651; WBPaper00065841 (70):
hot-3, K02B7.3, bbs-5, F46G11.4, exp-2, pde-1, ift-81, che-13, flp-2, nssp-51, aexr-2, nssp-13, T04C12.9, ZK1320.13, osm-5, flp-25, shk-1, ins-18, gnrr-2, F49E12.8, bug-1, nex-4, T20F5.6, C33A12.4, T02G5.3,
nlp-46, ifta-2, dyf-6, cpt-5, nssp-6, srh-146, F58B4.2, flp-21, cng-1, cal-1, B0205.14, F58H1.7, nlp-50, dyf-1, mks-2, tiam-1, btb-17, ZK470.14, cdkl-1, nssp-78, ZK616.1, glb-24, Y102A11A.9, ampd-1, Y43F8C.11,
C33B4.4, frpr-1, bbs-4, nlp-66, ift-20, linc-38, B0205.13, F49H12.4, Y38H6C.24, twnk-1, F39E9.9, ift-74, linc-85, Y17D7B.10, tmem-218, ZK813.5, C27A2.8, flp-4, arl-3, dyf-3

Genes expressed here: enriched, WBPaper00061651 (51):
atf-4 C06B3.6 C17H12.10 C44B11.6 cah-4 cal-2 camt-1 cfap-20 chdp-1 cyp-33C8 cysl-1 del-8 F02E11.7 F19B10.13 F20D6.8 F32B4.5 F39H12.3 F40A3.1 F47B8.3 F54G2.1 F58F9.10 fbxa-24 flp-14 flp-28 flp-5
flp-7 glb-1 guk-1 hmr-1 istr-1 kvs-5 lact-1 ldh-1 lin-24 linc-7 lntl-1 memo-1 mksr-2 nlp-15 nssp-81 pde-2 pmk-3 pqn-18 ptb-1 pyp-1 sdz-35 srp-6 test-1 W07E11.1 Y17D7B.4
ZK938.3

Genes expressed here: enriched, WBPaper00065841 (96):
- aex-4 (t-SNARE protein aex-4)
- aex-5 (Endoprotease aex-5)
- anp-1 (Aminopeptidase)
- B0563.7 (putative calcium-binding protein B0563.7)
- bbs-1 (BBSome complex member BBS1)
- bbs-2 (BBSome complex member bbs-2)
- bbs-8 (Tetratricopeptide repeat protein 8)
- best-22 (Bestrophin homolog;Bestrophin homolog 22)
- best-7 (Bestrophin homolog)
- C08D8.7 (DUF3951 domain-containing protein)
- C24A3.4 (Alpha-methylacyl-CoA racemase)
- C39B10.1 (G-protein coupled receptors family 1 profile domain-containing protein)
- C43H6.6 (C-type LECtin)
- C49A9.3 (DUF272 domain-containing protein)
- C51E3.6 (Solute carrier family 23 member 2)
- ceph-41 (Rhodanese domain-containing protein)
- che-12 (Crescerin-like protein che-12)
- cil-7 (CILiary localization)
- cutl-26 (ZP domain-containing protein)
- del-2 (DEgenerin Like)
- dyf-18 (Protein kinase domain-containing protein)
- dyf-5 (Serine/threonine-protein kinase dyf-5)
- F11D11.13 (pseudo)
- F13E6.2 (Adenylate kinase isoenzyme 5)
- F16C3.2 (DUF19 domain-containing protein)
- F16C3.3 (TPX2 domain-containing protein)
- F22H10.6 (HSF_DOMAIN domain-containing protein)
- F31B12.3 (uncharacterized protein)
- F40H6.6 (pseudo)
- F46F2.5 (CDT1 domain-containing protein)
- F49E12.10 (Fatty acid hydroxylase domain-containing protein)
- F49E12.7 (EXPERA domain-containing protein)
- F52H2.3 (uncharacterized protein)
- F54F12.1 (WSN domain-containing protein)
- F57C9.6 (G-protein coupled receptors family 1 profile domain-containing protein)
- flp-13 (SPSAVPLIRF-amide)
- fmi-1 (Cadherin EGF LAG seven-pass G-type receptor fmi-1)
- frpr-3 (G-protein coupled receptors family 1 profile domain-containing protein)
- frpr-6 (G-protein coupled receptors family 1 profile domain-containing protein)
- frpr-7 (G-protein coupled receptors family 1 profile domain-containing protein)
- frpr-8 (G-protein coupled receptors family 1 profile domain-containing protein)
- glb-17 (Globin domain-containing protein)
- glb-9 (Globin domain-containing protein;Globin-like protein 9)
- gtnt-40 (Glycosyltransferase family 92 protein)
- H16D19.5 (pseudo)
- hot-7 (Homolog of Odr-2 (Two))
- ift-139 (Tetratricopeptide repeat protein 21 homolog)
- ifta-1 (Anaphase-promoting complex subunit 4-like WD40 domain-containing protein)
- kcnl-4 (Calmodulin-binding domain-containing protein)
- kvs-3 (BTB domain-containing protein)
- lron-14 (eLRR (extracellular Leucine-Rich Repeat) ONly)
- M01H9.10 (PhoLip_ATPase_C domain-containing protein)
- M01H9.4 (Mediator of RNA polymerase II transcription subunit 7)
- M03B6.1 (uncharacterized protein)
- mks-5 (Protein fantom)
- mks-6 (C2 domain-containing protein)
- nlp-1 (Neuropeptide-like protein 1)
- nlp-59 (Neuropeptide-Like Protein)
- nphp-4 (uncharacterized protein)
- npr-39 (G-protein coupled receptors family 1 profile domain-containing protein)
- npr-44 (G-protein coupled receptors family 1 profile domain-containing protein)
- nssp-3 (Neuropeptide-Like Protein)
- nssp-45 (uncharacterized protein)
- nssp-88 (Neuropeptide-Like Protein)
- osm-1 (Intraflagellar transport protein osm-1)
- osm-12 (BBSome complex member bbs-7)
- pcrg-1 (Parkin coregulated gene protein homolog)
- pgp-9 (P-GlycoProtein related)
- ptp-8 (TYR_PHOSPHATASE_2 domain-containing protein)
- R11F4.2 (G-protein coupled receptors family 1 profile domain-containing protein)
- rpi-1 (Protein rpi-1)
- scd-2 (ALK tyrosine kinase receptor homolog scd-2)
- slcr-46.1 (SoLute Carrier family Related)
- snb-2 (V-SNARE coiled-coil homology domain-containing protein)
- snt-7 (C2 domain-containing protein)
- srb-15 (Serpentine receptor class beta-15)
- sre-4 (Serpentine Receptor, class E (Epsilon))
- srw-35 (G-protein coupled receptors family 1 profile domain-containing protein)
- stg-1 (STarGazin (mammalian calcium channel) homolog)
- T06G6.3 (Coiled-coil domain-containing protein 146)
- T19B4.5 (uncharacterized protein)
- T19D7.5 (uncharacterized protein)
- T21C9.11 (DUF4149 domain-containing protein)
- tax-4 (Cyclic nucleotide-gated channel)
- ten-1 (EGF-like domain-containing protein;Teneurin-1;Tox-GHH domain-containing protein)
- tmem-107 (Transmembrane protein 107)
- tmem-231 (Transmembrane protein 231)
- tsp-4 (Tetraspanin)
- tsp-5 (Tetraspanin)
- ttll-11 (Tubulin polyglutamylase ttll-11)
- vha-18 (putative V-type proton ATPase subunit H 1)
- wdr-60 (WD Repeat protein)
- wht-1 (ABC transporter ATP-binding protein/permease wht-1)
- Y42A5A.1 (Aminopeptidase)
- Y73B6A.1 (Protein kinase domain-containing protein)
- ZK669.5 (GTP-binding protein Rheb;GTP-binding protein Rhes)

Further genes annotated to more specific terms (1):
- egl-46 (Transcription factor egl-46)
